Organism: Homo sapiens
Source: Orphanet rare diseases and associated genes

Associated genes (9):
- POMT1 (protein O-mannosyltransferase 1): disease-causing germline mutation(s), PMID:19299310 PMID:17878207
- LARGE1 (LARGE xylosyl- and glucuronyltransferase 1): candidate gene tested, (not yet assessed) PMID:19067344
- FKRP (fukutin related protein): disease-causing germline mutation(s), PMID:15121789 PMID:19299310
- GMPPB (GDP-mannose pyrophosphorylase B): disease-causing germline mutation(s), PMID:23768512
- POMT2 (protein O-mannosyltransferase 2): disease-causing germline mutation(s), PMID:19299310 PMID:17878207
- POMGNT1 (protein O-linked mannose N-acetylglucosaminyltransferase 1 (beta 1,2-)): disease-causing germline mutation(s) (loss of function), PMID:12788071
- B3GALNT2 (beta-1,3-N-acetylgalactosaminyltransferase 2): disease-causing germline mutation(s) (loss of function), PMID:23453667
- CRPPA (CDP-L-ribitol pyrophosphorylase A): disease-causing germline mutation(s), PMID:35863218 PMID:33816389
- FKTN (fukutin): disease-causing germline mutation(s), PMID:17878207

Disease: Muscle-eye-brain disease
A rare, congenital muscular dystrophy due to dystroglycanopathy characterized by early onset muscular dystrophy, severe muscular hypotonia, severe intellectual disability and typical brain and eye malformations including pachygyria, polymicrogyria, agyria, brainstem and cerebellar structural anomalies, severe myopia, glaucoma, optic nerve and retinal hypoplasia. A broad clinical spectrum is observed with variable involvement of each organ system.
Identifier: ORPHA:588
Parent terms: is a Congenital muscular alpha-dystroglycanopathy with brain and eye anomalies; is a Congenital disorder of glycosylation with developmental anomaly; is a Disorder of O-mannosylglycan synthesis; is a Congenital disorder of glycosylation with epilepsy as a major feature; is a Qualitative or quantitative defects of FKRP; is a Qualitative or quantitative defects of fukutin; is a Qualitative or quantitative defects of protein O-mannose beta1,2N-acetylglucosaminyltransferase; is a Qualitative or quantitative defects of protein O-mannosyltransferase 2; is a Syndromic genetic disorder with strabismus; is a Metabolic disease with cataract; is a Rare disease with glaucoma as a major feature; is a Syndromic disorder with strabismus
